microRNA: hsa-miR-769-5p
Species: Homo sapiens
Database: DIANA-TarBase v9

Targets supported by CLASH (2):
DPH5, ARL1

Targets supported by CLASH, HITS-CLIP (1):
TSKU

Targets supported by CLASH, HITS-CLIP, PAR-CLIP (1):
SRRM2

Targets supported by CLASH, PAR-CLIP (1):
SPEN

Targets supported by Chimeric fragments (5):
H1-2, ZMAT3, TBC1D9, SLC60A2, MT-ND4L

Targets supported by Chimeric fragments, PAR-CLIP (1):
- UBTF (upstream binding transcription factor)

Targets supported by HITS-CLIP (353):
A2M, ABCB1, ABI3BP, ACACA, ACAT2, ACIN1, ACLY, ACTL6B, ADCY2, AFF4, AGAP1, AGPAT1, AGPS, AHCTF1, AJAP1, AKAP9, ALB, ANK2, ANO3, ARFGAP2, ARFGEF1, ARFGEF3, ARHGAP12, ARID4B, ARK2N,
ARL8A, ASXL3, ATG9A, ATL1, ATP11B, ATP6V1C1, ATXN1, ATXN2, AUH, AUP1, B3GALT2, BAG1, BBS2, BBX, BCLAF1, BHLHE22, BIRC6, BLZF1, BPGM, BTBD8, BTD, C3, CAMK1D, CAPZA2, CASK,
CBX3, CCDC120, CCDC181, CCP110, CCPG1, CDC42SE1, CDC50A, CDK1, CEMIP, CEP135, CEP170, CHMP1A, CHMP5, CILK1, CIT, CLASP2, CNIH1, CNKSR2, CNNM1, COL12A1, COL4A5, COP1, COPS2, CPEB1, CPNE3,
CRTAP, CRYBG3, CSGALNACT2, CSRNP2, CSTF2T, CTNND1, CTNND2, CWC22, CYFIP2, CYRIA, DCX, DLG1, DLG2, DMXL1, DMXL2, DNM1L, DUS4L-BCAP29, EDIL3, EEF1A1, EIF2AK3, ELAVL2, ELF2, ELK1, ENSG00000254536, ENSG00000260170,
ENSG00000281039, ENSG00000283761, ENSG00000285542, ENSG00000285827, ENSG00000289720, ENSG00000290230, ENSG00000290315, ERC2, ERLIN2, ESCO1, ETF1, EXOC3, FAM117A, FAM117B, FBLN5, FBXO21, FEM1C, FER, FLRT3, FST, G2E3, GABARAPL2, GABRB3, GALNT11, GART,
GBF1, GGCT, GGPS1, GHITM, GJA1, GLCCI1, GPR85, GPRASP1, GREM2, GRIA2, GRM7, GSK3B, GTF3C3, H3-3B, HCN2, HERC1, HIKESHI, HLF, HMGXB3, HSPA12A, ICA1L, ING1, INPP5F, ITCH, ITGB4,
ITIH2, ITPR2, KALRN, KAT6B, KCNA3, KCNQ5, KCTD12, KCTD13, KDM5A, KICS2, KIF13A, KIF1B, KIF25, KLF12, KLHDC2, KMT2A, KMT5B, KRT80, LAMB1, LAP3, LARP4, LRCH1, LTBP1, LUC7L3, MAML2,
MAP2, MAP3K4, MAP3K8, MAPK1, MARCKS, MCCC1, MED23, MEIS1, MEST, MID2, MMACHC, MMS22L, MOB4, MOBP, MORN4, MSL1, MTG1, MTMR4, MYPOP, NAA30, NCAPG, NDFIP1, NHS, NKIRAS1, NNT,
NOL8, NOP58, NUP43, NXPE3, OGFOD1, ORC2, OSBPL9, P2RX5-TAX1BP3, PAPSS1, PAPSS2, PARM1, PAXIP1, PCLO, PCSK1, PDCD10, PDE10A, PDE3B, PDZD8, PHACTR4, PHF20, PITRM1, PKP4, PLBD2, PLCL1, PLEKHA1,
PLEKHA6, PLPPR4, PLXNA4, PNMA2, PPM1L, PPP1R13L, PPP2R5E, PRELID3B, PRICKLE1, PRKAA1, PRRC2C, PRUNE1, PRUNE2, PSD2, PSMB1, PTGFRN, PTPRK, PTPRR, PWWP2B, QSER1, QTMAN, RAB2A, RAB3IP, RAI14, RAPGEF1,
RAPGEF5, RBM12B, RBM6, REPS1, RHOC, RNF11, RNF19A, RNF19B, ROBO1, ROBO2, ROCK1, RPL11, RPS6, RSRC2, RTCA, RYBP, RYR1, RYR2, SAAL1, SAMHD1, SAR1B, SASH1, SCN3B, SEC22A, SEC62,
SESTD1, SFXN1, SH3GLB1, SIPA1L1, SIX4, SKIL, SLAIN1, SLC38A1, SLC6A1, SLC71A1, SLC8A2, SMARCA1, SNX30, SOCS6, SP3, SPRY2, SPTBN1, SQOR, SREBF1, SRSF10, SS18L1, ST8SIA2, STAT1, STRBP, SUPV3L1,
SUSD4, SYDE2, SYT14, TAX1BP3, TBCE, TBL1X, TBX3, TCF12, TICRR, TLCD5, TLN2, TMEM107, TMEM209, TMEM62, TMX2-CTNND1, TNKS, TOB1, TOPORS, TPTEP2-CSNK1E, TRAK1, TRHDE, TRIM37, TRIM9, TRMT1, TRNT1,
TTC33, U2SURP, UBE2E1, UBE2N, UBE2Z, UBE3C, UBP1, UBR3, UNC80, USP3, USP9Y, UVRAG, VAMP2, VDAC1, VIRMA, VPS36, WDFY3, WDR7, YBX3, ZBED1, ZFHX2, ZFYVE16, ZNF236, ZNF264, ZNF503,
ZNF521, ZNF623, ZSCAN9

Targets supported by HITS-CLIP, PAR-CLIP (147):
AHCYL1 ATP2B1 SYNE1 HSDL1 ZFC3H1 KIF3B SERTAD4 PPP6R1 PDCD11 RNF44 GPRC5A EIF3A ACTN4 APP QRICH1 FOXP4 ZBTB20 MYL12A PLAGL2 PERP SERINC3 APPBP2 CALU MRPS27 ERLIN1
CAND1 USP34 TMCC1 ITPRID2 PCBP2 MACF1 TLE3 RICTOR RAVER1 MPZL1 FRYL UBR1 PRDX1 MAP3K3 WAPL UBAP2L ANKRD17 ADAR CSTF1 DDX46 GYG1 PTCH1 LIMCH1 XPO6 BTBD7
NFIB MAOB ABL1 ANAPC2 DST TEAD3 PPP2R1A ZEB2 SKP2 CELF1 TET3 RLIM CTTN SLC31A1 PUM2 INTS1 LIMA1 CRIM1 WNK1 HIF1AN OS9 SET TNRC6B NIPSNAP2 SETD5
SLC17A5 ARID1A DUSP16 SNX14 TRA2B DDB1 FUS CSNK1E MYOF LTAP1 CCDC34 KDM3B ARF6 H1-4 DCP1A NENF AMBRA1 CCAR2 CHD2 ATF4 RPRD2 ZNF609 HDLBP RTN4 FN1
MIDEAS IQGAP1 TNRC6C ABL2 TRIOBP TIMP2 SEC61A1 TPR GPAA1 ZNF281 SRP68 BAZ2A CCNG1 SDHB ASH1L HIPK2 SIPA1L2 KPNA6 HUWE1 CCND2 DYNLL2 NUP98 SRSF5 TRIO PRP4K
CS CDS2 CEPT1 RPL8 SPPL3 MRPS18B GOLGB1 IGF1R SMAD2 PSMD13 EIF4G1 XRCC5 WASF2 SRSF2 TFAM PCNX1 BAZ1B MBTD1 CNOT1 CEP57 C5orf24 BLTP1

Targets supported by HITS-CLIP, PAR-CLIP, qCLASH (3):
- MT-ND5 (mitochondrially encoded NADH dehydrogenase 5)
- YWHAG (tyrosine 3-monooxygenase/tryptophan 5-monooxygenase activation protein gamma)
- ELOA (elongin A)

Targets supported by Luciferase Reporter Assay, qPCR (1):
- SERPINA1 (serpin family A member 1)

Targets supported by PAR-CLIP (1414):
AAGAB, AASDHPPT, ABCC1, ABCC3, ABCF1, ABHD14A-ACY1, ABHD2, ABHD3, ABI1, ACOT2, ACSL3, ACTB, ACTBL2, ADAM11, ADAM15, ADCY3, ADD1, ADD2, ADGRB1, ADGRB2, ADGRE5, ADGRL1, ADNP, ADPRS, ADRA2C,
AEN, AFF1, AGL, AGO2, AGRN, AGTRAP, AHNAK, AKAP12, AKAP13, AKAP8L, AKIRIN1, ALDH18A1, ALDH2, ALDH3B1, ALG10, ALG10B, ALG5, ALKBH1, ALMS1, AMD1, AMOTL1, ANAPC7, ANGEL1, ANKLE2, ANKRD27,
ANKRD33B, ANKRD40, ANKS1A, ANLN, ANP32E, ANXA1, ANXA4, AOC2, AP1B1, AP1M1, AP2M1, AP2S1, AP3B1, AP5Z1, APBB2, AREL1, ARGLU1, ARHGAP29, ARHGAP31, ARHGAP35, ARHGAP39, ARHGAP5, ARHGDIA, ARHGEF11, ARHGEF28,
ARHGEF5, ARID1B, ARID5B, ARIH2, ARNT2, ARPC3, ARPP19, ARRDC3, ASAP1, ASB6, ASCC3, ASF1B, ASIC1, ASNS, ASXL1, ASXL2, ATF3, ATF7IP, ATG13, ATG2A, ATG4A, ATIC, ATL2, ATL3, ATN1,
ATOSA, ATP13A2, ATP13A3, ATP1A1, ATP2A1, ATP2A2, ATP5F1A, ATP6V1E1, ATP7A, ATXN10, ATXN1L, ATXN7L3, AVL9, B2M, B4GALNT1, B4GALT3, B4GALT5, BAHCC1, BAIAP2, BAIAP3, BAX, BCCIP, BCL2L1, BCL3, BCL9,
BCL9L, BCORL1, BEND7, BHLHE40, BICD2, BLCAP, BLOC1S2, BLTP3A, BRD1, BRD4, BRI3, BRI3BP, BRPF1, BRSK1, BST2, BTBD3, BTBD6, BTBD9, BTG2, BTG3, BTN3A2, C11orf58, C18orf32, C19orf47, C1orf52,
CABIN1, CAD, CAMSAP3, CANX, CAPNS1, CAPRIN1, CASP7, CASP8AP2, CASZ1, CBFB, CBL, CBX4, CBX5, CBX6, CC2D1A, CCDC138, CCDC82, CCND1, CCNE2, CCNT1, CCNT2, CCR5, CCT7, CD59, CD9,
CDC25B, CDC34, CDC37, CDC42BPA, CDCP1, CDH1, CDH24, CDH3, CDK12, CDK13, CDK4, CDK6, CDKN1A, CELSR1, CELSR2, CEP170B, CEP350, CEP55, CEP85, CHCHD4, CHD1, CHD3, CHD4, CHD6, CHD8,
CHEK1, CHMP1B, CHP1, CHST3, CIC, CIRBP, CKAP5, CLASRP, CLEC16A, CLIP2, CLIP4, CLPTM1, CLSPN, CLSTN1, CLUH, CMIP, CMTR2, CNKSR3, CNN2, CNNM2, CNOT12, CNOT8, CNST, COG8, COL6A1,
COLGALT1, COPA, COPS7B, COPZ1, COQ8B, COX15, CPD, CPSF1, CPSF3, CPSF7, CREB1, CREBBP, CRK, CRKL, CRTC2, CRYBG1, CSDE1, CSE1L, CSF1, CSNK1A1, CTC1, CTDNEP1, CTNNA1, CTNNB1, CTNNBL1,
CUL7, CWC15, CYB5R1, CYCS, CYFIP1, DAB1, DAB2, DAG1, DAP3, DCAF1, DCAF16, DCBLD2, DCP2, DCTN4, DCUN1D5, DDA1, DDIT3, DDX17, DDX21, DDX24, DDX27, DDX5, DDX52, DDX59, DDX6,
DDX60, DENND1A, DENND2B, DENND4B, DENND4C, DERL2, DGKD, DGKH, DHCR24, DHCR7, DHPS, DHTKD1, DHX15, DHX33, DHX34, DHX36, DHX38, DHX40, DICER1, DIP2B, DKK1, DLG5, DMAP1, DMKN, DMTN,
DMWD, DNAAF10, DNAJC3, DNAJC9, DNM2, DNMBP, DNMT3B, DOLK, DOT1L, DPF2, DPH3, DPP9, DPYSL2, DRAP1, DSE, DSP, DSTN, DUS1L, DUSP6, DYNC1H1, DYRK1A, DYRK2, EARS2, EBNA1BP2, EBPL,
ECH1, EDARADD, EDF1, EEF2, EFNA3, EGFR, EHF, EI24, EIF2S1, EIF3L, EIF4A3, EIF4EBP2, EIF4ENIF1, EIF4G2, EIF4G3, EIF5A, EIF5AL1, ELF3, ELK4, ELL2, EMC1, EMC8, EMD, EMG1, EMP3,
EMSY, ENAH, ENC1, ENO1, ENSA, ENSG00000286268, ENTPD6, ENTPD7, ENTREP3, EPHA2, EPM2AIP1, EPN2, EPRS1, ERCC2, EREG, ERI3, ESPL1, ETFA, ETNK1, ETS1, ETV3, EXOC2, EXOC7, EXPH5, EZR,
F11R, F2RL1, FAH, FAM120A, FAM162A, FAM168B, FAM219A, FAM234A, FANCD2, FANCE, FANCF, FANCG, FASN, FAT1, FBL, FBN1, FBRS, FBRSL1, FBXL18, FBXL19, FBXL6, FBXO42, FBXO46, FDPS, FEM1A,
FEN1, FHIP2B, FHOD3, FIGN, FIS1, FKBP1A, FKBP4, FKBP5, FKBP8, FLCN, FLNA, FLNB, FLNC, FNIP1, FNIP2, FOS, FOSB, FOXJ2, FOXJ3, FOXK2, FOXM1, FOXO4, FRAT2, FUBP3, FURIN,
FZD4, FZD8, G6PC3, GABARAP, GALNT2, GANAB, GAPDH, GARRE1, GATAD1, GATAD2A, GCN1, GDF15, GDI1, GEMIN4, GET4, GFOD1, GGT7, GIGYF1, GIGYF2, GIT1, GJC1, GLB1, GLE1, GLG1, GLIS3,
GLO1, GLS, GLUD1, GLUL, GNAS, GNL2, GNPNAT1, GNS, GOLGA4, GOLPH3L, GON4L, GOSR1, GPATCH2, GPS1, GPSM2, GRB2, GRB7, GRIN2D, GRINA, GRIP1, GRK2, GRPEL1, GRWD1, GSDMA, GSK3A,
GSR, GSTO1, GSTZ1, GTF3C1, GTF3C2, GTF3C4, GTPBP1, H2AC21, H2AC6, H2AZ2, H2BC11, H2BC4, H3C14, H3C8, H4C11, H4C12, H4C3, HAPSTR1, HARS1, HAS3, HAUS5, HAX1, HCFC1, HDAC2, HDIP1,
HEATR1, HELLS, HERC2, HERPUD2, HEYL, HIP1R, HIPK1, HIVEP3, HK2, HMBOX1, HMG20B, HMGXB4, HNF1B, HNRNPA0, HNRNPA2B1, HNRNPAB, HNRNPD, HNRNPH1, HNRNPH3, HNRNPL, HNRNPUL1, HOMER2, HS6ST1, HSD3B7, HSP90AA1,
HSP90AB1, HSPA13, HSPA5, HSPA9, HSPG2, HTT, HVCN1, HYOU1, IBTK, IER3, IER5L, IFIT3, IFT140, IGDCC4, IGSF9B, IK, ILF3, INKA2, INO80, INO80D, INPP4A, INSR, INTS5, IPO9, IPPK,
IQANK1, IRF2, IRF2BPL, IRS1, IRS2, IST1, ISY1-RAB43, ITGB8, ITPA, ITPK1, ITPRIP, ITSN1, JCAD, JOSD1, JUN, JUND, KANSL1, KARS1, KAT2A, KAT7, KBTBD2, KBTBD6, KCMF1, KCNH3, KCNH6,
KDELR1, KDM2A, KDM5C, KDM6B, KHNYN, KIF11, KIF1A, KIF20A, KIF22, KIF26A, KLC1, KLF11, KLF6, KMT2C, KMT2D, KMT2E, KRT86, KXD1, KYAT1, LAMB3, LARP1, LAS1L, LASP1, LATS1, LCP1,
LDHA, LDLR, LETM1, LETMD1, LGALS3BP, LIG1, LILRB1, LINGO1, LLGL1, LLPH, LMBR1, LMBR1L, LMNA, LMTK2, LMX1B, LNPEP, LOC112694756, LOC128125816, LPAR1, LPCAT4, LPP, LRCH3, LRIF1, LRP1, LRP10,
LRR1, LRRC20, LRRC57, LRRC58, LRSAM1, LSG1, LSM14A, LTBP2, LTBP4, LUC7L, LUC7L2, LUZP1, LYG1, MAD2L1BP, MAD2L2, MAGED1, MAN2B1, MANEA, MAP1B, MAP2K1, MAP3K11, MAP3K13, MAP3K2, MAP4, MAP4K4,
MAP7, MAPK13, MAPK1IP1L, MAPKAPK3, MARCHF2, MARCHF6, MARS2, MAST2, MAST3, MATR3, MBD1, MBD5, MBD6, MBNL1, MCL1, MCM2, MCM3, MCM4, MDFIC, MDM2, MDM4, MED13, MED13L, MED24, MED25,
MESD, METAP1, METTL3, METTL9, MFAP1, MFGE8, MGA, MGAT1, MGAT4B, MICAL2, MICAL3, MIDN, MIER1, MIMS1, MINK1, MKI67, MKNK2, MKRN1, MLEC, MLF2, MLLT6, MLST8, MLXIP, MOB3A, MOCS3,
MOGS, MON1B, MORC3, MOV10, MPPE1, MPRIP, MRFAP1, MRPL15, MRPL17, MRPL37, MRPL4, MRPL49, MRPL52, MRPS16, MRPS21, MRPS23, MRTO4, MSANTD3, MSI2, MSMO1, MSN, MT-CO3, MT-CYB, MTA2, MTCH2,
MTCL2, MTF2, MTLN, MTPAP, MTX1, MUC5B, MXD1, MYC, MYEOV, MYH14, MYH15, MYH9, MYL3, MYO18A, MYO1C, MYO1D, MYO9B, NACA, NACC1, NAPA, NAV1, NBR1, NCAPD2, NCAPH2, NCKAP5L,
NCLN, NCOA3, NCOA4, NCOA6, NCOR2, NDST1, NDUFA9, NDUFB9, NDUFS1, NDUFV2, NECTIN1, NEK7, NEK9, NELFA, NEURL4, NF2, NFAT5, NFATC2, NFATC3, NFE2L1, NFIX, NGRN, NHSL3, NIBAN2, NINJ1,
NIPA1, NKD1, NKIRAS2, NKTR, NLN, NME6, NMT1, NNMT, NOL9, NOLC1, NOP56, NOTCH2, NPC1, NPLOC4, NR1H2, NR2C2AP, NRARP, NRIP1, NSD2, NT5DC2, NUCB1, NUCLEOLIN, NUDT3, NUMB, NUP188,
NUP205, NUP93, NXN, NYX, OAS2, OAZ1, OAZ2, OCLN, ODF2, ORMDL2, OSBPL2, OTUB2, OTUD6B, OXA1L, OXSR1, P3H3, P4HB, PABPC1, PABPC3, PAFAH1B2, PAK1, PALM2AKAP2, PALS1, PALS2, PAN2,
PAN3, PANK3, PAPOLA, PARP14, PAX9, PCF11, PCGF1, PCK1, PCNX3, PDCD6, PDCD6IP, PDGFA, PDGFB, PDIA3, PDIA4, PDRG1, PEA15, PEBP1, PEDS1-UBE2V1, PEF1, PER1, PET117, PEX19, PFAS, PFDN6,
PFKFB3, PFKL, PFKP, PFN1, PGAP2, PHAX, PHF1, PHF10, PHF12, PHF5A, PHF6, PHGDH, PHLDA3, PHLDB3, PHLPP2, PIEZO1, PIGO, PIK3R1, PIM3, PIP4P1, PIP5K1A, PKMYT1, PKN3, PLAA, PLCD3,
PLCL2, PLEC, PLEKHG2, PLEKHM1, PLPP1, PMEPA1, PNKD, PNN, PNPLA6, PNPO, POGK, POGZ, POLB, POLD4, POLDIP2, POLE3, POLG, POLR1B, POLR2A, POLR2E, POLR3D, POMP, POR, PPARD, PPIA,
PPIL1, PPM1D, PPM1G, PPP1CB, PPP1R13B, PPP1R37, PPP1R9B, PPP2R5D, PPP3CA, PPP4R2, PRDM1, PRKAR1A, PRKAR2A, PRKCE, PRNP, PRPF19, PRPF31, PRPF38A, PRPF4, PRPF40A, PRPF8, PRR12, PRRC2A, PRRC2B, PSAP,
PSMD2, PSMG2, PTBP3, PTCD3, PTER, PTMS, PTPN1, PTPN14, PTPN23, PTPRF, PUM1, PURA, PURB, PWP1, PWWP2A, PXN, PYCR2, QARS1, QKI, R3HDM4, RAB10, RAB11A, RAB11FIP2, RAB11FIP3, RAB1B,
RAB22A, RAB3D, RAB3GAP1, RACGAP1, RACK1, RAD23B, RALBP1, RANBP17, RANGAP1, RAP1A, RAP1GAP, RASSF5, RBBP5, RBBP6, RBM10, RBM12, RBM15, RBM26, RBM27, RBM33, RBMX, RCE1, RCOR2, RDH11, RECQL4,
REST, RETREG1, RETREG3, RETSAT, RFWD3, RGS1, RGS8, RHOA, RHOU, RIC8B, RIMOC1, RIMS3, RIPK4, RLF, RMI1, RNF10, RNF126, RNF139, RNF144A, RNF167, RNF169, RNF187, RNF213, RNF216, RNF31,
RNF4, RNF40, RNMT, RNPS1, RPA1, RPA2, RPL15, RPL19, RPL23, RPL27A, RPL3, RPL5, RPL7L1, RPLP0, RPRD1B, RPS9, RPTOR, RREB1, RRM2B, RTCB, RUSC2, RUVBL1, RYK, S100A16, SAC3D1,
SACK1F, SACK1H, SACM1L, SACS, SAMD4B, SAMD8, SARS1, SBF1, SBNO1, SC5D, SCAF1, SCAF4, SCAF8, SCAMP3, SCAP, SCARF1, SCD, SCP2, SDC1, SDC3, SDCBP, SDF4, SDHC, SEC23IP, SEC24C,
SECTM1, SEH1L, SELENON, SELPLG, SEMA3F, SEMA4B, SEMA7A, SENP5, SEPHS1, SEPTIN2, SERINC5, SERP1, SERPINH1, SERTAD2, SESN3, SETD1A, SETD1B, SETD7, SEZ6L2, SF1, SF3B1, SF3B5, SFSWAP, SH3BP5L, SH3GL1,
SH3PXD2A, SHANK3, SHC1, SIK3, SIM2, SIPA1L3, SIX5, SKI, SLBP, SLC10A3, SLC16A1, SLC20A2, SLC25A29, SLC25A3, SLC25A30, SLC25A36, SLC25A39, SLC25A4, SLC35A2, SLC35H1, SLC37A4, SLC38A10, SLC38A2, SLC43A3, SLC4A4,
SLC61A1, SLC66A2, SLC6A17, SLC6A9, SLC7A6OS, SLC9A1, SLC9A5, SLU7, SMARCA2, SMARCA4, SMARCC2, SMARCD1, SMC2, SMCHD1, SMCR8, SMG1, SMG5, SMPD1, SMYD5, SND1, SNRPB, SNRPD1, SNRPD2, SNU13, SNW1,
SNX17, SOAT1, SOCS3, SOCS7, SOD1, SOD2, SON, SORBS2, SOS1, SP1, SP100, SPAG5, SPATA2, SPG11, SPINT1, SPOCK2, SPOP, SPTLC1, SQSTM1, SRCAP, SREK1, SREK1IP1, SRF, SRPRA, SRRM1,
SRRT, SRSF1, SRSF11, SRSF6, SRSF8, SRSF9, SSH2, SSNA1, SSR1, ST14, STAG2, STAT3, STC2, STIP1, STK32C, STK35, STMN1, STRIP2, STT3A, SUGP2, SUN2, SUPT20H, SVIL, SYMPK, SYT4,
TAB2, TACSTD2, TAF1B, TAF4, TAF5L, TAF7, TAGLN2, TANC2, TAOK1, TASOR, TBC1D17, TBC1D2B, TCERG1, TCF19, TCF20, TCF3, TCF7L2, TCOF1, TCP11L1, TCTN2, TEAD1, TEAD4, TECR, TEPSIN, TES,
TEX261, TFAP4, TFDP1, TFRC, TGFBR1, THAP4, THBS1, THOC5, THRA, THUMPD3, TIMM50, TIMP1, TINAGL1, TLN1, TLR10, TMED10, TMED3, TMED4, TMED9, TMEM11, TMEM127, TMEM167A, TMEM192, TMEM245, TMEM265,
TMEM63A, TMEM79, TMEM87A, TNFAIP1, TNFAIP3, TNIK, TNKS2, TNNC1, TNPO2, TNR, TNRC18, TNRC6A, TNS2, TNS3, TOLLIP, TOM1L1, TOMM22, TOMM40, TOMM40L, TOMM70, TOR1AIP1, TOR1AIP2, TOR1B, TOR3A, TP53INP1,
TP53INP2, TP73, TPCN1, TPD52, TPI1, TPM4, TPP1, TRAP1, TRAPPC4, TRIM22, TRIM23, TRIM25, TRIM28, TRIM8, TRIP12, TRIP4, TRIR, TRMT6, TRMU, TRRAP, TSC22D4, TSEN34, TSEN54, TSPAN14, TSPAN17,
TSPAN3, TSPYL1, TTC3, TUBA1C, TUBB, TUBGCP2, TUFT1, TXN2, TXNIP, TXNRD1, TYK2, UBA1, UBB, UBE2I, UBE2K, UBE2O, UBE2R2, UBE2T, UBE2V2, UBL4A, UBN1, UBQLN2, UBQLN4, UBR4, UBXN1,
UNC93B1, UNKL, UPF2, UQCRH, USO1, USP11, USP19, USP21, USP22, USP36, USP38, USP54, VANGL1, VAPB, VASH2, VCL, VDAC3, VGLL4, VPS13D, VPS18, VPS25, VPS26A, VPS28, VPS35, VPS45,
VPS53, VRK1, WBP11, WBP2, WDR18, WDR26, WDR27, WDR3, WDR33, WDR45, WDR45B, WDR53, WDR73, WDR82, WNT3A, WRAP73, WWC1, WWC2, XIRP2, XPO1, XPO4, YARS1, YARS2, YBX1, YIPF1,
YIPF3, YLPM1, YME1L1, YPEL5, YTHDC1, YTHDF2, YTHDF3, YWHAB, YWHAE, ZBED4, ZBED6, ZBTB33, ZBTB34, ZBTB37, ZBTB4, ZC3H13, ZC3H14, ZC3H4, ZC3H7B, ZCCHC14, ZCCHC2, ZCCHC7, ZDHHC18, ZFHX4, ZFP36L2,
ZFP91, ZFPM1, ZFX, ZFYVE26, ZHX1, ZKSCAN1, ZMIZ1, ZNF107, ZNF121, ZNF142, ZNF217, ZNF268, ZNF3, ZNF384, ZNF385A, ZNF431, ZNF444, ZNF462, ZNF519, ZNF526, ZNF532, ZNF579, ZNF618, ZNF629, ZNF644,
ZNF678, ZNF689, ZNF710, ZNF726, ZNF728, ZNF746, ZNF778, ZNF827, ZNFX1, ZRANB2, ZSCAN25, ZSWIM6, ZSWIM8, ZYX

Targets supported by qCLASH (3):
ZFP36, TSPAN13, MEN1
